# FOXP3-17237761-TREG-MOUSE

Organism: Mus musculus (genes given as human orthologs)
Source: Harmonizome dataset ChEA Transcription Factor Binding Site Profiles
Set type: transcription factor binding site profile
Association: gene-transcription factor binding site profile associations from low-throughput or high-throughput transcription factor functional studies
Measurement: association by data aggregation

Genes (140):
- KAT6B (lysine acetyltransferase 6B)
- TLK1 (tousled like kinase 1)
- AHR (aryl hydrocarbon receptor)
- NRIP1 (nuclear receptor interacting protein 1)
- IRF4 (interferon regulatory factor 4)
- AXL (AXL receptor tyrosine kinase)
- FBLN5 (fibulin 5)
- RAB19 (RAB19, member RAS oncogene family)
- UBE2H (ubiquitin conjugating enzyme E2 H)
- ST6GAL1 (ST6 beta-galactoside alpha-2,6-sialyltransferase 1)
- ETS1 (ETS proto-oncogene 1, transcription factor)
- TLR8 (toll like receptor 8)
- EXT1 (exostosin glycosyltransferase 1)
- STAT4 (signal transducer and activator of transcription 4)
- RFX3 (regulatory factor X3)
- FAM3C (FAM3 metabolism regulating signaling molecule C)
- TRAF3IP3 (TRAF3 interacting protein 3)
- RASA3 (RAS p21 protein activator 3)
- LRIG1 (leucine rich repeats and immunoglobulin like domains 1)
- TRIB1 (tribbles pseudokinase 1)
- ZBTB1 (zinc finger and BTB domain containing 1)
- AMOT (angiomotin)
- ELK3 (ETS transcription factor ELK3)
- IFT80 (intraflagellar transport 80)
- PDE7A (phosphodiesterase 7A)
- IMPA1 (inositol monophosphatase 1)
- CNOT2 (CCR4-NOT transcription complex subunit 2)
- LNX2 (ligand of numb-protein X 2)
- RBL2 (RB transcriptional corepressor like 2)
- CD69 (CD69 molecule)
- PTBP3 (polypyrimidine tract binding protein 3)
- GRB14 (growth factor receptor bound protein 14)
- SGMS1 (sphingomyelin synthase 1)
- UST (uronyl 2-sulfotransferase)
- WDR45 (WD repeat domain 45)
- SP100 (SP100 nuclear body protein)
- NSMAF (neutral sphingomyelinase activation associated factor)
- PLCG1 (phospholipase C gamma 1)
- GGTA1P
- BTLA (B and T lymphocyte associated)
- COXFA4L3 (cytochrome c oxidase associated subunit FA4L3)
- STK24 (serine/threonine kinase 24)
- FRS2 (fibroblast growth factor receptor substrate 2)
- DAD1 (defender against cell death 1)
- RGS13 (regulator of G protein signaling 13)
- HJV (hemojuvelin BMP co-receptor)
- PELI1 (pellino E3 ubiquitin protein ligase 1)
- CADPS (calcium dependent secretion activator)
- BCL2 (BCL2 apoptosis regulator)
- GPD2 (glycerol-3-phosphate dehydrogenase 2)
- BCL6 (BCL6 transcription repressor)
- AMPH (amphiphysin)
- CNGA1 (cyclic nucleotide gated channel subunit alpha 1)
- REEP3 (receptor accessory protein 3)
- MAK (male germ cell associated kinase)
- PARM1 (prostate androgen-regulated mucin-like protein 1)
- PLCE1 (phospholipase C epsilon 1)
- SATB1 (SATB homeobox 1)
- WDR35 (WD repeat domain 35)
- MBNL1 (muscleblind like splicing regulator 1)
- RHOH (ras homolog family member H)
- SCN8A (sodium voltage-gated channel alpha subunit 8)
- CCR7 (C-C motif chemokine receptor 7)
- TLR6 (toll like receptor 6)
- ASXL1 (ASXL transcriptional regulator 1)
- SMAD3 (SMAD family member 3)
- PTPRK (protein tyrosine phosphatase receptor type K)
- VPS54 (VPS54 subunit of GARP complex)
- KLF6 (KLF transcription factor 6)
- PSD4 (pleckstrin and Sec7 domain containing 4)
- WDR37 (WD repeat domain 37)
- CD53 (CD53 molecule)
- LATS2 (large tumor suppressor kinase 2)
- CTLA4 (cytotoxic T-lymphocyte associated protein 4)
- CMAHP (cytidine monophospho-N-acetylneuraminic acid hydroxylase, pseudogene)
- KLF2 (KLF transcription factor 2)
- ELMO1 (engulfment and cell motility 1)
- SGCE (sarcoglycan epsilon)
- PTK2B (protein tyrosine kinase 2 beta)
- LSM5 (LSM5 homolog, U6 small nuclear RNA and mRNA degradation associated)
- IFIT3 (interferon induced protein with tetratricopeptide repeats 3)
- OLIG3 (oligodendrocyte transcription factor 3)
- MRTFA (myocardin related transcription factor A)
- PARK7 (Parkinsonism associated deglycase)
- C21orf91 (chromosome 21 open reading frame 91)
- NRP1 (neuropilin 1)
- ZPBP2 (zona pellucida binding protein 2)
- CDK17 (cyclin dependent kinase 17)
- TPP2 (tripeptidyl peptidase 2)
- MRS2 (magnesium transporter MRS2)
- CD28 (CD28 molecule)
- PTPRC (protein tyrosine phosphatase receptor type C)
- IL7R (interleukin 7 receptor)
- PIAS2 (protein inhibitor of activated STAT 2)
- SNX9 (sorting nexin 9)
- ABTB2 (ankyrin repeat and BTB domain containing 2)
- IFNG (interferon gamma)
- TOP2B (DNA topoisomerase II beta)
- NEK7 (NIMA related kinase 7)
- GBP5 (guanylate binding protein 5)
- ITM2B (integral membrane protein 2B)
- ICOS (inducible T cell costimulator)
- RAP1A (RAP1A, member of RAS oncogene family)
- ICA1 (islet cell autoantigen 1)
- IL2RA (interleukin 2 receptor subunit alpha)
- MGAT5 (alpha-1,6-mannosylglycoprotein 6-beta-N-acetylglucosaminyltransferase)
- CD44 (CD44 molecule (IN blood group))
- ENPP1 (ectonucleotide pyrophosphatase/phosphodiesterase 1)
- KLF3 (KLF transcription factor 3)
- ANXA1 (annexin A1)
- UTP3 (UTP3 small subunit processome component)
- RBL1 (RB transcriptional corepressor like 1)
- HK3 (hexokinase 3)
- XCL1 (X-C motif chemokine ligand 1)
- TRAT1 (T cell receptor associated transmembrane adaptor 1)
- KDSR (3-ketodihydrosphingosine reductase)
- TRIB2 (tribbles pseudokinase 2)
- SLC12A7 (solute carrier family 12 member 7)
- EXOC2 (exocyst complex component 2)
- S1PR1 (sphingosine-1-phosphate receptor 1)
- RGS10 (regulator of G protein signaling 10)
- SRPK1 (SRSF protein kinase 1)
- HIF1A (hypoxia inducible factor 1 subunit alpha)
- CD200R1 (CD200 receptor 1)
- TTC5 (tetratricopeptide repeat domain 5)
- ECI2 (enoyl-CoA delta isomerase 2)
- SUMF1 (sulfatase modifying factor 1)
- RRAS2 (RAS related 2)
- ELF1 (E74 like ETS transcription factor 1)
- ANKH (ANKH inorganic pyrophosphate transport regulator)
- NINJ2 (ninjurin 2)
- PRRG4 (proline rich and Gla domain 4)
- NR2E3 (nuclear receptor subfamily 2 group E member 3)
- IRF2 (interferon regulatory factor 2)
- ETV3 (ETS variant transcription factor 3)
- NR4A3 (nuclear receptor subfamily 4 group A member 3)
- JAK1 (Janus kinase 1)
- PAG1 (phosphoprotein membrane anchor with glycosphingolipid microdomains 1)
- ANGPTL6 (angiopoietin like 6)
- NR5A2 (nuclear receptor subfamily 5 group A member 2)

Study: PMID:17237761
